Organism: Mus musculus
Source: miEAA, miRWalk GO mature

microRNAs (1):
mmu-miR-15a-5p

microRNA set: GO0048014 tie receptor signaling pathway
